Gene set: B cell receptor complex
Species: Homo sapiens
Database: Enrichr library Jensen COMPARTMENTS
Set type: proteins located in a subcellular compartment
Resource: http://compartments.jensenlab.org/

Genes (566):
ABCB1, ABCG2, ABI1, ABL1, ABL2, ABR, ADARB2, AFDN, AFF1, AGO2, AHI1, AICDA, AKAP17A, AKT1, ALB, ALK, ALOX5, ANPEP, ANXA5, APAF1, ARHGAP1, ARHGEF1, ARID3C, ASXL1, ATM,
B2M, B3GAT1, B3GNT2, B3GNT5, BAALC, BACH2, BANF1, BANK1, BATF2, BCAP29, BCL10, BCL2L1, BCL2L11, BCL6, BCR, BGLT3, BIRC3, BLK, BLNK, BMF, BTBD3, BTK, BTLA, C3, C3W5P5,
C4B, CAGE1, CALR, CARD11, CASP3, CASP8, CASP9, CBL, CBY1, CCL19, CCL3, CCN3, CCND1, CCND2, CCND3, CCNG2, CCR7, CCSAP, CD19, CD1A, CD1D, CD2, CD22, CD27, CD276,
CD33, CD34, CD37, CD38, CD3G, CD4, CD40, CD40LG, CD44, CD5, CD52, CD58, CD6, CD69, CD7, CD70, CD72, CD74, CD79A, CD79B, CD80, CD81, CD83, CD86, CD8A,
CD9, CDC42, CDK2, CDK20, CDK4, CDK6, CDKN1A, CDKN1B, CDKN2A, CDKN2B, CEACAM6, CEBPA, CEP43, CEP85L, CFLAR, CHN1, CIP2A, CMTM7, CR1, CR2, CRK, CRKL, CRLF2, CSF1, CSF1R,
CSF2, CSF3, CSF3R, CSK, CSMD2, CTNNB1, CXCL12, CXCL9, CXCR4, CXCR5, CYCS, CYP3A4, DAPP1, DDX41, DEK, DLEU7, DNAJC21, DNTT, DOK1, DOK2, DOK3, DPM1, DUSP5, EBF1, ECT2,
EFHD2, EGF, EGFR, EGR1, EIF2AK3, EIF3A, EIF4EBP1, ELN, EML4, ENPP3, EP300, EPO, EPOR, ERBB2, ERCC3, ETS1, ETV6, EVPL, EWSR1, EZH2, F2, FADD, FAM133B, FAS, FASLG,
FASTKD1, FCER2, FCGR1A, FCGR2A, FCGR2B, FCGR3A, FCGR3B, FCMR, FCRL3, FCRL4, FCRL5, FCRLA, FES, FGFR1, FGFR1OP2, FGR, FIP1L1, FLT3, FOCAD, FOLH1, FOS, FOXN2, FOXO1, FOXO3, FOXP3,
FSTL5, FUT4, FYN, GAB2, GAPDH, GARRE1, GBA1, GCSAM, GFI1B, GGTLC1, GLI1, GLS, GNAZ, GOLGA4, GPNMB, GPR132, GRAP, GRAP2, GRB10, GRB2, GUSB, GYPA, GZMB, H2AC12, H6PD,
HCG11, HCK, HCLS1, HLA-A, HLA-DMA, HMBS, HMMR, HOXA9, HOXC4, HPGDS, HRAS, HRK, HSA-MIR-101-3P, HSA-MIR-1245B-3P, HSA-MIR-129-5P, HSA-MIR-1301-3P, HSA-MIR-130A-3P, HSA-MIR-130B-3P, HSA-MIR-142-3P, HSA-MIR-146B-3P, HSA-MIR-150-5P, HSA-MIR-151A-3P, HSA-MIR-155-5P, HSA-MIR-15A-5P, HSA-MIR-17-5P,
HSA-MIR-181A-5P, HSA-MIR-199B-3P, HSA-MIR-19A-3P, HSA-MIR-221-3P, HSA-MIR-223-3P, HSA-MIR-28-3P, HSA-MIR-30A-5P, HSA-MIR-424-5P, HSA-MIR-425-5P, HSA-MIR-515-3P, HSA-MIR-708-5P, HSA-MIR-875-5P, HSP90AA1, HSPA4, ICAM1, IDH1, IDH2, IFITM1, IFNA1, IFNA2, IFNG, IGF1R, IGLL5, IKBKB, IKZF1,
IKZF3, IL10, IL13, IL2, IL21, IL2RG, IL3, IL4, IL4I1, IL4R, IL5, IL6, IL7, IL7R, IMPA2, INPP5D, INPPL1, IRF4, IRF8, ITGA2, ITGA2B, ITGAM, ITGAX, ITPKB, JAK1,
JAK2, JAK3, JCHAIN, JUN, KBTBD11, KDR, KIT, KITLG, KLHL14, KLHL27, KLK2, KLK3, KMT2A, KRAS, LAIR1, LAT, LAT2, LCK, LCN2, LCP2, LIAS, LILRB3, LRBA, LRRK1, LUZP2,
LYN, LYPD1, LYZ, MAGEC2, MALT1, MAP2K1, MAP2K7, MAP4K1, MAP4K5, MAPK1, MAPK3, MAPK8, MAPK9, MATK, MCF2, MCL1, MDM2, MECOM, MEIS3, MGAM, MIGA1, MIR17HG, MIR2278, MIR326, MIR564,
MIR568, MIR646, MLLT1, MLLT10, MLLT3, MMD, MME, MN1, MPL, MPO, MRO, MS4A1, MSI2, MYB, MYC, MYCN, MYD88, MYH11, NAAA, NBPF14, NCAM1, NEDD9, NF2, NFATC1, NFKB2,
NFKBIA, NOTCH1, NOTCH2, NPAT, NPB, NPM1, NR0B2, NRAS, NUDCD1, NUP214, NUP98, P2RY8, PACS2, PAG1, PARP1, PAX5, PBX1, PCDH10, PCDH17, PDGFB, PDGFRA, PDGFRB, PIK3CD, PIK3R1, PILRB,
PIM2, PLCG1, PLCG2, PLEK, PLEKHA1, PLEKHA2, PLEKHG1, PML, PODN, POLL, POM121, POU2AF1, PPBP, PPHLN1, PPP2R3C, PRAG1, PRAM1, PRAME, PRDM1, PRDM12, PRDM2, PREB, PRKCB, PRKD1, PRKD2,
PRKDC, PRTN3, PSCA, PTEN, PTP4A3, PTPA, PTPN1, PTPN11, PTPN2, PTPN22, PTPN6, PTPRC, PTPRT, PTS, PXK, PXN, RAB36, RAC2, RAF1, RAG1, RAG2, RALA, RALGPS1, RAPGEF1, RARA,
RASA2, RASGRP1, RASGRP3, RCSD1, REL, RELA, RHOA, RHOH, RIN1, RIPK4, RNF38, ROS1, RPS24, RPS5, RPS6, RPS6KB1, RSPH14, RUNX1, RUNX1T1, SARM1, SDC1, SELENOP, SELL, SEMA4D, SERP2,
SETBP1, SFN, SGMS1, SH2B1, SH2B3, SH3BP2, SH3RF3, SHC1, SHC4, SIGLEC12, SKP2, SLA, SLAMF1, SLC22A1, SLC22A17, SLC39A9, SLC3A2, SMARCB1, SND1-IT1, SNX2, SOCS1, SOS1, SOX30, SPHK1, SPI1,
SPIB, SPN, SPPL2A, SRC, STAP1, STAT1, STAT3, STAT5A, STAT5B, STK24, SYK, TAL1, TBX21, TCF3, TEC, TET2, TFRC, TGFB1, THEMIS2, THPO, THY1, TLR1, TLR4, TLR5, TLR7,
TLR9, TLX1, TLX3, TMPRSS2, TNF, TNFAIP3, TNFRSF10A, TNFRSF13B, TNFRSF13C, TNFRSF17, TNFRSF1A, TNFRSF8, TNFSF13, TNFSF13B, TNKS2, TP53, TPMT, TRAF3, TYK2, UBAC2, UBASH3B, UCHL5, USP18, VAV1, VAV2,
VAV3, VCAM1, VEGFA, VPREB1, WAS, WDR11, WT1, XBP1, XIAP, XRCC6, YES1, ZAP70, ZBTB16, ZMYM2, ZNF385B, ZRSR2
